peroxisome (GO:0005777)
Danio rerio, FishEnrichr library GO Cellular Component 2018

Set type: genes annotated to a Gene Ontology cellular component

Genes (41):
- cratb (carnitine O-acetyltransferase b)
- hao2 (hydroxyacid oxidase 2 (long chain))
- nudt12 (nudix (nucleoside diphosphate linked moiety X)-type motif 12)
- dnm1l (dynamin 1L)
- mffb (mitochondrial fission factor b)
- si:dkey-97m3
- nudt17 (nudix (nucleoside diphosphate linked moiety X)-type motif 17)
- hacl1 (2-hydroxyacyl-CoA lyase 1)
- dnm3a (dynamin 3a)
- szt2 (SZT2 subunit of KICSTOR complex)
- uraha (urate (5-hydroxyiso-) hydrolase a)
- crata (carnitine O-acetyltransferase a)
- crot (carnitine O-octanoyltransferase)
- gstk1 (glutathione S-transferase kappa 1)
- dnm1a (dynamin 1a)
- gstk2 (glutathione S-transferase kappa 2)
- pik3c3 (phosphatidylinositol 3-kinase, catalytic subunit type 3)
- cat (catalase)
- si:dkey-40m6
- mul2 (mitochondrial E3 ubiquitin protein ligase 2)
- far1 (fatty acyl-CoA reductase 1)
- pipox (pipecolic acid oxidase)
- dnm1b (dynamin 1b)
- acoxl (acyl-CoA oxidase like)
- mffa (mitochondrial fission factor a)
- ephx2 (epoxide hydrolase 2, cytoplasmic)
- acox1 (acyl-CoA oxidase 1, palmitoyl)
- acox3 (acyl-CoA oxidase 3, pristanoyl)
- pmvk (phosphomevalonate kinase)
- hao1 (hydroxyacid oxidase 1)
- pecr (peroxisomal trans-2-enoyl-CoA reductase)
- zgc:154046 (zgc:154046)
- gstk4 (glutathione S-transferase kappa 4)
- tysnd1 (trypsin like peroxisomal matrix peptidase 1)
- acaa1 (acetyl-CoA acyltransferase 1)
- agxta (alanine--glyoxylate aminotransferase a)
- prdx5 (peroxiredoxin 5)
- dnm2a (dynamin 2a)
- fis1 (fission, mitochondrial 1)
- ehhadh (enoyl-CoA hydratase and 3-hydroxyacyl CoA dehydrogenase)
- agxtb (alanine--glyoxylate aminotransferase b)
